GO term: branched-chain amino acid transport
Species: Rattus norvegicus
Database: Gene Ontology annotations
Description: The directed movement of branched-chain amino acids into, out of or within a cell, or between cells, by means of some agent such as a transporter or pore. Branched-chain amino acids are amino acids with a branched carbon skeleton without rings.
Identifier: GO:0015803
Synonyms: branched-chain aliphatic amino acid transport; branched-chain amino-acid anion transport
Parent terms: is a carboxylic acid transport; is a nitrogen compound transport
Child terms with annotated genes: isoleucine transport (4); L-leucine transport (12); valine transport (4)
Aspect: biological process
Evidence codes: IEA electronic annotation; ISO sequence orthology

Genes annotated directly (2):
- Slc25a44 (solute carrier family 25, member 44): involved in, IEA; ISO
- Slc38a9 (solute carrier family 38, member 9): involved in, IEA

Further genes annotated to more specific terms (12):
Slc7a7 Slc7a8 Slc6a15 Slc7a5 Slc3a2 Slc6a14 Slc6a17 Llgl2 Slc7a4 Slc7a6 Slc43a2 Slc43a1
